Xcp
Homo sapiens, Enrichr library Jensen TISSUES

Set type: genes or proteins expressed in a tissue or cell type
Resource: http://tissues.jensenlab.org/

Genes (11):
- BRD3 (bromodomain containing 3)
- TBC1D9 (TBC1 domain family member 9)
- TEP1 (telomerase associated protein 1)
- RETNLB (resistin like beta)
- RAD9A (RAD9 checkpoint clamp component A)
- MYO16 (myosin XVI)
- SLC47A2 (solute carrier family 47 member 2)
- PGM2 (phosphoglucomutase 2)
- ZFP36L2 (ZFP36 like 2 zinc finger CCCH-type)
- RETN (resistin)
- CPS1 (carbamoyl-phosphate synthase 1)
